Set: GOMF_K63_LINKED_POLYUBIQUITIN_MODIFICATION_DEPENDENT_PROTEIN_BINDING
Species: Homo sapiens
Database: MSigDB 2026.2.Hs, GO molecular function
Description: K63-linked polyubiquitin modification-dependent protein binding
Exact source: GO:0070530

Members (23):
- ASCC2 (activating signal cointegrator 1 complex subunit 2)
- ATRIP (ATR interacting protein)
- FAAP20 (FA core complex associated protein 20)
- IKBKG (inhibitor of nuclear factor kappa B kinase regulatory subunit gamma)
- MINDY2 (MINDY lysine 48 deubiquitinase 2)
- NPLOC4 (NPL4 homolog, ubiquitin recognition factor)
- OPTN (optineurin)
- OTUD7B (OTU deubiquitinase 7B)
- PARP10 (poly(ADP-ribose) polymerase family member 10)
- PRPF8 (pre-mRNA processing factor 8)
- RNF168 (ring finger protein 168)
- RNF169 (ring finger protein 169)
- RNF31 (ring finger protein 31)
- SPRTN (SprT-like N-terminal domain)
- SQSTM1 (sequestosome 1)
- TAB2 (TGF-beta activated kinase 1 (MAP3K7) binding protein 2)
- TAB3 (TGF-beta activated kinase 1 (MAP3K7) binding protein 3)
- TNIP2 (TNFAIP3 interacting protein 2)
- UIMC1 (ubiquitin interaction motif containing 1)
- WDR81 (WD repeat domain 81)
- ZBTB1 (zinc finger and BTB domain containing 1)
- ZRANB1 (zinc finger RANBP2-type containing 1)
- ZRANB3 (zinc finger RANBP2-type containing 3)
